G-quadruplex DNA binding
Danio rerio, Gene Ontology annotations

Binding to G-quadruplex DNA structures, in which groups of four guanines adopt a flat, cyclic Hoogsteen hydrogen-bonding arrangement known as a guanine tetrad. The stacking of guanine tetrads results in G-quadruplex DNA structures. G-quadruplex DNA can form under physiological conditions from some G-rich sequences, such as those found in telomeres, immunoglobulin switch regions, gene promoters, fragile X repeats, and the dimerization domain in the human immunodeficiency virus (HIV) genome.

Identifier: GO:0051880
Synonyms: G quadruplex DNA binding; G quartet DNA binding; G-DNA binding; G-quartet DNA binding; quadruplex DNA binding; tetraplex DNA binding
Parent terms: is a DNA binding
Aspect: molecular function
Evidence codes: IBA biological aspect of ancestor

Genes annotated directly (2):
- dhx36 (DEAH-box helicase 36): enables, IBA
- rad50 (RAD50 homolog, double strand break repair protein): enables, IBA
